Factor: ZNF76 (zinc finger protein 76) (part 1 of 3)
Species: Homo sapiens
Database: GTRD 20.06
Method: at least one ChIP-seq meta-cluster of the factor in the promoter, -1000 to +100 bp from the transcription start site

Bound genes (6499):
AAAS, AAGAB, AAK1, AAMDC, AAMP, AAR2, AARS2, AARSD1, AASDH, AASS, ABCA15P, ABCB10, ABCB6, ABCB7, ABCB8, ABCB9, ABCC10, ABCC4, ABCC5, ABCD1, ABCE1, ABCF2, ABCF3, ABHD11, ABHD12,
ABHD13, ABHD14A, ABHD14A-ACY1, ABHD14B, ABI1, ABI2, ABLIM2, ABLIM3, ABRAXAS1, ABRAXAS2, ABT1, AC002310.2, AC002310.4, AC002470.1, AC003102.1, AC004771.3, AC004771.4, AC004803.1, AC004839.2, AC005332.4, AC005523.1, AC005696.1, AC005785.1, AC006116.9, AC006213.2,
AC006238.1, AC006435.1, AC006449.6, AC007686.3, AC007881.3, AC008403.3, AC008572.1, AC008686.1, AC008738.1, AC008764.6, AC008897.2, AC009097.4, AC009118.2, AC009126.1, AC009133.4, AC009163.7, AC009309.1, AC009403.2, AC009509.2, AC009812.1, AC009961.1, AC010198.1, AC010271.2, AC010319.3, AC010327.5,
AC010761.5, AC011445.2, AC011466.1, AC011498.1, AC011815.1, AC011933.4, AC012306.2, AC012313.7, AC012485.1, AC015795.1, AC015802.4, AC015849.2, AC015912.3, AC016027.1, AC016257.1, AC016738.1, AC018653.1, AC018761.2, AC020910.5, AC020922.4, AC021242.3, AC022146.2, AC022154.1, AC022364.1, AC022509.3,
AC022916.1, AC023509.3, AC024267.6, AC024575.1, AC025283.2, AC025766.1, AC026191.1, AC026691.1, AC034102.3, AC040914.1, AC044849.1, AC051619.8, AC053503.5, AC068205.2, AC068473.5, AC068724.1, AC068831.6, AC073263.2, AC073389.1, AC073508.3, AC074032.1, AC074044.1, AC078846.1, AC078883.2, AC079305.3,
AC084018.2, AC087623.2, AC090115.1, AC090527.3, AC090607.5, AC090630.1, AC090844.2, AC091271.1, AC091965.1, AC092117.1, AC092295.1, AC092634.4, AC092720.1, AC092944.1, AC093152.1, AC093503.1, AC096536.2, AC096649.1, AC097532.2, AC098850.2, AC098934.4, AC100778.3, AC100793.2, AC100835.1, AC103591.3,
AC103952.1, AC104506.1, AC104564.4, AC104662.2, AC107373.2, AC109322.1, AC112220.2, AC113398.2, AC114271.1, AC114956.3, AC116021.1, AC116025.2, AC116351.2, AC118553.1, AC120024.1, AC124067.1, AC125494.1, AC127002.2, AC128687.2, AC130343.2, AC131235.3, AC134043.2, AC134349.1, AC134682.1, AC134772.1,
AC135048.3, AC137579.1, AC139530.1, AC142472.1, AC211476.2, AC242426.2, AC242426.3, AC243571.2, AC243585.2, AC245014.1, AC245014.3, AC246785.3, AC254633.1, ACACA, ACACB, ACAD10, ACAD8, ACAD9, ACADM, ACADVL, ACAP2, ACAP3, ACAT2, ACBD3, ACBD4,
ACBD5, ACBD7, ACHE, ACIN1, ACLY, ACO2, ACOX1, ACOX3, ACP2, ACP6, ACTG1P25, ACTL6B, ACTMAP, ACTN1, ACTN1-DT, ACTN3, ACTN4, ACTR1A, ACTR8, ACTRT3, ACYP1, AD000671.3, ADAM10, ADAM17, ADAM22,
ADAMTS1, ADAMTS19, ADAMTS7P4, ADAP2, ADAR, ADAT1, ADAT2, ADAT3, ADCK1, ADCK5, ADCY6, ADD3, ADD3-AS1, ADGRB2, ADGRE3, ADGRF3, ADHFE1, ADIPOR2, ADISSP, ADK, ADNP, ADNP2, ADO, ADORA2A, ADORA2B,
ADPGK, ADPRHL1, ADPRM, ADPRS, ADRA1A, ADSL, ADSS2, AF129408.1, AF213884.3, AFF4, AFF4-DT, AFG1L, AFG2B, AFMID, AFTPH, AGAP1, AGAP2, AGBL3, AGBL4, AGFG1, AGK, AGK-DT, AGL, AGO3, AGPAT3,
AGPS, AGPS-DT, AGTPBP1, AHCTF1, AHCY, AHCYL1, AHCYL2, AHDC1, AHSA1, AHSA2P, AIDA, AIFM1, AIMP2, AIP, AIRIM, AJUBA, AK1, AK2, AK6, AK9, AKAP10, AKAP3, AKAP5, AKAP8, AKIRIN2,
AKR1A1, AKT1S1, AKT2, AKT3, AL020997.2, AL023806.1, AL023881.1, AL031432.3, AL031665.2, AL033528.2, AL034428.1, AL035420.3, AL035701.1, AL049597.2, AL049648.1, AL049780.2, AL117332.1, AL118558.3, AL121944.1, AL133551.1, AL136301.1, AL137802.2, AL137856.1, AL138762.1, AL138767.1,
AL138966.2, AL139035.1, AL139099.4, AL139286.2, AL139424.1, AL157813.1, AL160291.1, AL160313.1, AL160408.2, AL161937.1, AL162231.2, AL162311.3, AL353708.1, AL353708.3, AL353771.1, AL355001.2, AL356488.2, AL357314.1, AL358790.1, AL358933.1, AL359711.2, AL360012.1, AL392046.1, AL392172.1, AL445685.1,
AL513320.1, AL590705.1, AL590714.1, AL590787.1, AL592430.2, AL596094.1, AL645608.8, AL645939.4, AL662844.4, AL672277.1, AL691403.2, AL691432.2, AL732314.6, ALDH1A2, ALDH3A2, ALDH6A1, ALDH7A1, ALDH9A1, ALDOA, ALG1, ALG10, ALG10B, ALG12, ALG2, ALG3,
ALG5, ALG8, ALKBH2, ALKBH3, ALKBH4, ALKBH8, ALMS1, ALOX12B, ALOX5, ALS2, ALYREF, AMACR, AMD1, AMDHD1, AMER1, AMMECR1L, AMN1, AMN1-AS1, AMPD3, AMPH, ANAPC1, ANAPC10, ANAPC11, ANAPC2, ANAPC4,
ANAPC5, ANGEL1, ANGEL2, ANK2, ANK3, ANKFY1, ANKIB1, ANKLE2, ANKRD10, ANKRD11, ANKRD13A, ANKRD13B, ANKRD13C, ANKRD13C-DT, ANKRD16, ANKRD24, ANKRD28, ANKRD37, ANKRD52, ANKRD54, ANKRD55-AS1, ANKS1A, ANKS3, ANO8, ANP32E,
ANTKMT, ANXA4, ANXA6, AP000317.1, AP000347.2, AP001062.2, AP001178.1, AP001269.4, AP001412.1, AP001437.1, AP005264.1, AP1B1, AP1G1, AP1G2, AP1M1, AP1S3, AP2B1, AP2M1, AP2S1, AP3M1, AP3S2, AP4B1, AP4E1, AP5M1, APAF1,
APBA3, APBB2, APC, APH1A, API5, APLF, APOL2, APOM, APP, APP-DT, APPBP2, APPL2, APTX, ARAP1, ARF1, ARF3, ARF4, ARF6, ARFGAP1, ARFGAP2, ARFGEF2, ARFRP1, ARGLU1, ARHGAP1, ARHGAP19,
ARHGAP19-SLIT1, ARHGAP27, ARHGAP28, ARHGAP44, ARHGEF1, ARHGEF11, ARHGEF12, ARHGEF37, ARHGEF39, ARHGEF6, ARHGEF7, ARID1A, ARID1B, ARID3B, ARID4B, ARIH1, ARK2N, ARL1, ARL10, ARL14EP, ARL2, ARL2-SNX15, ARL4A, ARL5B, ARL6,
ARL6IP1, ARL8B, ARMC1, ARMC5, ARMC8, ARMC9, ARMCX2, ARMCX4, ARMH3, ARNT2, ARNT2-DT, ARPC4, ARPC4-TTLL3, ARPC5L, ARPP19, ARRB1, ARRDC2, ARSK, ARV1, ARVCF, ASB16-AS1, ASB6, ASB7, ASH1L, ASH1L-AS1,
ASPHD1, ASPHD2, ASRGL1, ASTE1, ASXL1, ATAD1, ATAD2, ATAD3A, ATAD3B, ATE1, ATF2, ATF4, ATF5, ATF6, ATF7, ATF7-NPFF, ATF7IP, ATG101, ATG14, ATG3, ATG4A, ATG4B, ATG4C, ATG5, ATG7,
ATIC, ATL3, ATMIN, ATN1, ATOSA, ATP11C, ATP13A2, ATP1B3, ATP23, ATP2A1, ATP2A1-AS1, ATP2A2, ATP2B4, ATP5F1A, ATP5F1C, ATP5F1D, ATP5F1E, ATP5MC1, ATP5MC3, ATP5MF, ATP5MF-PTCD1, ATP5MJ, ATP5MK, ATP5PD, ATP5PF,
ATP5PO, ATP6V0B, ATP6V0C, ATP6V0D1, ATP6V0D1-DT, ATP6V1E1, ATP6V1F, ATP6V1G2, ATP6V1G2-DDX39B, ATP8B1-AS1, ATP8B2, ATP9B, ATPAF1, ATPAF2, ATRAID, ATRX, ATXN1L, ATXN2, ATXN2-AS, ATXN3, ATXN7L3, ATXN7L3-AS1, AUP1, AURKA, AURKAIP1,
AURKB, AVPI1, AXIN1, AZI2, B3GALNT2, B3GALT6, B3GALT9, B3GNT3, B4GALT1, B4GALT2, B4GALT3, B4GALT5, B4GALT7, B4GAT1, B4GAT1-DT, B9D1, B9D2, BABAM1, BACE1, BAG2, BAG6, BAHCC1, BAIAP2, BANF1, BANP,
BAX, BAZ1A, BAZ2A, BAZ2B, BBC3, BBIP1, BBS1, BBS12, BBS9, BBX, BCAP29, BCAP31, BCAS4, BCAT2, BCKDK, BCL11B, BCL2L12, BCL2L13, BCL2L2, BCL2L2-PABPN1, BCL3, BCL7A, BCL9L, BCLAF1, BCO1,
BCORL1, BCS1L, BDH2, BDKRB2, BDNF, BDP1, BECN1, BEND6, BET1, BHLHA15, BHLHE40, BICD2, BICRA, BIRC5, BIRC6, BIVM, BLOC1S1, BLOC1S2, BLOC1S5, BLOC1S5-TXNDC5, BLOC1S6, BLTP3A, BMAL2, BMI1, BMS1,
BMS1P4, BMS1P4-AGAP5, BNIP1, BNIP2, BOC, BOD1, BOD1L1, BOLA1, BORCS7, BORCS8, BRAP, BRCA1, BRCC3, BRD2, BRD3, BRD8, BRD9, BRF2, BRIX1, BRME1, BRMS1, BRMS1L, BROX, BRPF1, BRWD1,
BSG, BSN, BSN-DT, BTBD1, BTD, BTF3L4, BTG2, BTG2-DT, BTK, BTN2A3P, BTNL12P, BTRC, BUB1, BUB1B, BUB3, BUD31, BX284668.6, BYSL, BZW1, BZW1-AS1, C10orf143, C10orf88, C10orf88B, C11orf58, C11orf68,
C11orf91, C12orf43, C12orf57, C12orf76, C14orf119, C16orf86, C16orf89, C16orf95, C16orf95-DT, C17orf100, C17orf113, C17orf58, C17orf67, C17orf75, C18orf32, C19orf12, C19orf38, C19orf44, C19orf47, C19orf53, C19orf81, C1GALT1, C1orf105, C1orf159, C1orf174,
C1orf21, C1orf21-DT, C1orf35, C1orf53, C1orf74, C1QL4, C1R, C1RL, C1RL-AS1, C22orf39, C2CD2L, C2CD3, C2CD5, C2orf42, C2orf76, C3orf38, C4orf36, C4orf46, C5orf24, C6orf136, C6orf52, C7orf25, C8orf44, C8orf48, C8orf76,
C9orf43, C9orf72, C9orf78, CA5B, CA5BP1, CAAP1, CAB39L, CABLES1, CABLES2, CACFD1, CACNA1A, CACNA2D4, CACTIN, CACYBP, CALB1, CALCOCO1, CALCOCO2, CALD1, CALM1, CALM2, CALM3, CALR, CALR3, CALU, CAMK2N1,
CAMKMT, CAMLG, CAMTA2, CAND1, CANT1, CAP1, CAP1P2, CAPG, CAPN10, CAPN14, CAPN15, CAPNS1, CAPRIN2, CAPS2, CAPZA1, CARD8, CARF, CARHSP1, CARHSP1-DT, CARS1, CARS2, CASC3, CASC9, CASP7, CASP8AP2,
CASTOR2, CASZ1, CATSPERG, CBL, CBLL1, CBLL1-AS1, CBR3, CBR3-AS1, CBR4, CBX1, CBX4, CBX6, CC2D1A, CC2D1B, CC2D2B, CCAR2, CCDC102B, CCDC107, CCDC117, CCDC12, CCDC121, CCDC122, CCDC124, CCDC126, CCDC137,
CCDC142, CCDC146, CCDC15, CCDC150, CCDC157, CCDC159, CCDC163, CCDC169, CCDC169-SOHLH2, CCDC171, CCDC174, CCDC178, CCDC18, CCDC186, CCDC191, CCDC22, CCDC24, CCDC25, CCDC28A, CCDC28A-AS1, CCDC3, CCDC30, CCDC34, CCDC38, CCDC43,
CCDC47, CCDC59, CCDC7, CCDC77, CCDC85C, CCDC86, CCDC88A, CCDC9, CCDC90B, CCDC91, CCDC92, CCM2, CCN1, CCNC, CCND3, CCNDBP1, CCNE1, CCNE2, CCNH, CCNK, CCNL1, CCNL2, CCNT1, CCNT2, CCNY,
CCP110, CCPG1, CCSAP, CCT3, CCT4, CCT6A, CCT6B, CCT7, CCT8, CD101-AS1, CD164, CD24, CD2AP, CD2BP2, CD59, CD70, CD72, CD99L2, CDC14B, CDC16, CDC25A, CDC26, CDC34, CDC37, CDC37L1,
CDC37L1-DT, CDC40, CDC42, CDC42BPA, CDC42SE1, CDC45, CDC5L, CDC6, CDCA2, CDCA3, CDCA4, CDCA5, CDCA7, CDCA8, CDH13-AS2, CDIN1, CDIP1, CDIPT, CDIPTOSP, CDK1, CDK10, CDK11A, CDK11B, CDK12, CDK13,
CDK16, CDK17, CDK19, CDK2, CDK2AP2, CDK4, CDK5, CDK5RAP1, CDK5RAP2, CDK6, CDK8, CDK9, CDKAL1, CDKL3, CDKN2AIP, CDKN2B, CDKN2C, CDKN2D, CDNF, CDO1, CDON, CEBPA, CEBPA-DT, CEBPG, CELF1,
CELF4, CELSR3, CENATAC, CEND1, CENPBD1P, CENPH, CENPL, CENPO, CENPP, CENPS, CENPS-CORT, CENPT, CENPU, CENPV, CENPW, CENPX, CEP104, CEP128, CEP152, CEP162, CEP164, CEP170, CEP290, CEP295, CEP350,
CEP44, CEP57L1, CEP89, CEP95, CEP97, CEPT1, CERCAM, CEROX1, CERT1, CETN2, CETN3, CETN3-AS1, CFAP20, CFAP210, CFAP298, CFAP298-TCP10L, CFAP410, CFAP61, CFAP69, CFAP74, CFAP77, CFAP96, CFAP99, CFDP1, CFL1,
CFL1P1, CFL2, CGGBP1, CHAC1, CHAC2, CHAMP1, CHCHD1, CHCHD3, CHCHD4, CHCHD6, CHCT1, CHD1, CHD2, CHD3, CHD4, CHD9, CHEK1, CHEK2, CHERP, CHFR, CHGB, CHID1, CHKA, CHM, CHMP1A,
CHMP1B, CHMP2A, CHMP4A, CHMP4B, CHMP7, CHN2, CHP2, CHPF2, CHRAC1, CHRNA3, CHRNB1, CHST10, CHST11, CHTF18, CIAO1, CIAO2A, CIAO3, CIAPIN1, CIC, CIDECP1, CILK1, CIMAP3, CIMIP5, CIMIP6, CINP,
CIP2A, CIRBP, CIRSR, CITED2, CIZ1, CKAP2L, CKMT2-AS1, CKS1B, CKS2, CLASP1, CLBA1, CLCN2, CLCN3, CLCN7, CLDN12, CLDND1, CLEC16A, CLHC1, CLINT1, CLIP1, CLK2, CLK3, CLN3, CLN8, CLN8-AS1,
CLP1, CLPB, CLPP, CLPTM1L, CLPX, CLSPN, CLTA, CLTC, CLUH, CMAS, CMC4, CMPK1, CNBP, CNIH1, CNIH3, CNIH4, CNNM2, CNOT1, CNOT10, CNOT2, CNOT4, CNOT6, CNOT6L, CNOT7, CNOT9,
CNP, CNPY2, CNPY4, CNRIP1, CNTD1, CNTNAP2, CNTRL, CNTROB, COA1, COA3, COA7, COASY, COG1, COG2, COG3, COG4, COG7, COG8, COIL, COL18A1, COL25A1, COMMD1, COMMD2, COMMD4, COMMD6,
COMMD9, COMT, COPB2, COPB2-DT, COPE, COPG1, COPS2, COPS4, COPS7B, COQ10A, COQ10B, COQ3, COQ4, COQ5, COQ8A, COQ8B, COQ9, CORO7, COX10, COX10-DT, COX11, COX14, COX15, COX16, COX19,
COX4I1, COX5A, COX6A1, COX6B1, COX7B, COX7C, COX8A, CPAP, CPEB3, CPEB4, CPNE8, CPOX, CPSF3, CPSF4, CPT1C, CRADD, CRAT, CRBN, CRCP, CREB3, CREB3L4, CREBL2, CREBRF, CREBZF, CRELD2,
CREM, CRK, CRKL, CRLS1, CRNKL1, CROCC, CROCCP2, CRTAP, CRTC2, CRY2, CRYBG1, CRYM, CRYZ, CRYZL1, CSF1, CSGALNACT1-AS1, CSGALNACT2, CSK, CSNK1A1, CSNK1D, CSNK1E, CSNK1G2, CSNK2A1, CSNK2B, CSPG4,
CSRNP2, CSRNP3, CSTF1, CSTF2T, CSTPP1, CT66, CTB-30L5.1, CTCF, CTDNEP1, CTDP1, CTDSP2, CTDSPL2, CTIF, CTNNB1, CTNNBIP1, CTNNBL1, CTNS, CTPS2, CTR9, CTSA, CTU1, CTU2, CUEDC2, CUL2, CUL4A,
CUTC, CWC15, CWC22, CWC25, CWC27, CXXC1, CXXC4, CYB561A3, CYB561D2, CYB5A, CYB5B, CYB5D1, CYB5D2, CYB5R1, CYB5R5, CYBC1, CYC1, CYCS, CYFIP1, CYP1A1, CYP1B1, CYP39A1, CYREN, CYTH1, CZIB,
CZIB-DT, DAAM1, DAB1, DAGLB, DAND5, DANT2, DAP3, DAPK2, DARS1-AS1, DARS2, DAXX, DAZAP1, DBF4B, DBI, DBIL5P, DBNDD2, DBP, DBT, DCAF1, DCAF10, DCAF13, DCAF17, DCAF6, DCAF8, DCAKD,
DCDC2, DCDC2B, DCLRE1B, DCP1A, DCP2, DCPH1, DCTD, DCTN2, DCUN1D2, DCUN1D3, DCUN1D4, DCUN1D5, DDA1, DDAH1, DDAH2, DDB1, DDN, DDOST, DDR1, DDX1, DDX11-AS1, DDX19A, DDX19A-DT, DDX19B, DDX21,
DDX23, DDX25, DDX39B, DDX39B-AS1, DDX3X, DDX41, DDX42, DDX46, DDX47, DDX49, DDX5, DDX50, DDX51, DDX52, DDX54, DDX55, DEAF1, DECR2, DEDD, DEDD2, DEGS1, DELE1, DENND4A, DENND4B, DENND4C,
DEPDC5, DEPDC7, DEPTOR, DERL2, DESI2, DET1, DEXI, DFFA, DFFB, DGAT1, DGCR8, DGKE, DGKZ, DGLUCY, DHDDS, DHFR, DHPS, DHRS11, DHRS3, DHRS4-AS1, DHRS4L2, DHTKD1, DHX29, DHX30, DHX33,
DHX34, DHX38, DHX40, DIAPH1, DICER1, DICER1-AS1, DIMT1, DIP2A, DIS3, DISC1, DIXDC1, DKC1, DKKL1, DLAT, DLD, DLEU2, DLG2, DLG3-AS1, DLG4, DLK2, DLL3, DLL4, DLST, DMAP1, DMKN,
DMXL1, DNAAF10, DNAAF4, DNAAF4-CCPG1, DNAAF8, DNAAF9, DNAH14, DNAH2, DNAJA1, DNAJA3, DNAJB1, DNAJB11, DNAJB12, DNAJB13, DNAJB2, DNAJB4, DNAJB5, DNAJB5-DT, DNAJB9, DNAJC10, DNAJC11, DNAJC12, DNAJC14, DNAJC17, DNAJC18,
DNAJC2, DNAJC27, DNAJC27-AS1, DNAJC28, DNAJC3-DT, DNAJC7, DNAL1, DNASE1L1, DNLZ, DNM1, DNM1L, DNM2, DNM3, DNMBP, DNMT1, DNTTIP1, DOC2A, DOCK4, DOHH, DOK4, DONSON, DOP1A, DPCD, DPF1, DPH2,
DPH3, DPH5, DPH7, DPM2, DPM3, DPP3, DPP8, DPP9, DPY19L3, DPY19L3-DT, DPY30, DPYSL5, DQX1, DR1, DRAM2, DRAP1, DRC4, DRC7, DRC9, DRG1, DRG2, DSE, DST, DSTYK, DTD1,
DTNB, DTWD1, DTWD2, DTX1, DTX3, DTYMK, DUS1L, DUS2, DUS3L, DUSP16, DUSP18, DUSP19, DUSP7, DVL2, DYM, DYNC1H1, DYNC1I2, DYNC2H1, DYNC2I1, DYNC2I2, DYNC2LI1, DYNLL1, DYNLRB1, DYNLT2B, DYNLT3,
DYRK1A, DYRK1B, DYRK3, DYRK3-AS1, DZIP3, E2F2, E2F3, E2F6, E2F8, EAPP, EARS2, EBAG9, EBLN3P, ECD, ECE1, ECE2, ECH1, ECI2, ECI2-DT, ECSIT, ECT2, EDARADD, EDC3, EDC4, EDEM2,
EDEM3, EDF1, EDRF1, EED, EEF1A1, EEF1AKMT3, EEF1E1, EEF1G, EEF2K, EEF2KMT, EFCAB11, EFCAB13, EFCAB5, EFCAB7, EFEMP2, EFHB, EFNA3, EFNB2, EGLN2, EGR1, EHD3, EHHADH, EHMT1, EHMT2, EI24,
EID2B, EIF1, EIF1AD, EIF1B, EIF2B1, EIF2B3, EIF2B4, EIF2B5, EIF2D, EIF2S2, EIF2S3, EIF3B, EIF3D, EIF3E, EIF3F, EIF3G, EIF3I, EIF3K, EIF3L, EIF4A2, EIF4E, EIF4ENIF1, EIF4G2, EIF5, EIF5A,
EIF5B, EIF6, EIPR1, ELAC1, ELAC2, ELAVL1, ELF1, ELL, ELL3, ELMOD2, ELMOD3, ELOA, ELOB, ELOC, ELOVL1, ELOVL5, ELOVL6, ELP4, ELP5, ELP6, EMC1, EMC1-AS1, EMC10, EMC2, EMC3,
EMC6, EMC7, EMC8, EME2, EMG1, EMG1-1, EML2, EML6, EMSY, EMSY-DT, EN2, EN2-DT, ENAH, ENC1, ENDOV, ENKD1, ENO1, ENO1-AS1, ENOX2, ENPP3, ENPP4, ENSG00000004866, ENSG00000064489, ENSG00000100101, ENSG00000105793,
ENSG00000111780, ENSG00000111850, ENSG00000115239, ENSG00000116957, ENSG00000120341, ENSG00000120709, ENSG00000139323, ENSG00000140650, ENSG00000141858, ENSG00000141979, ENSG00000144455, ENSG00000144785, ENSG00000145979, ENSG00000148362, ENSG00000151327, ENSG00000154874, ENSG00000158169, ENSG00000158747, ENSG00000159216, ENSG00000163156, ENSG00000164053, ENSG00000166272, ENSG00000167774, ENSG00000168852, ENSG00000170089,
ENSG00000176124, ENSG00000176222, ENSG00000176700, ENSG00000178882, ENSG00000180071, ENSG00000180385, ENSG00000181222, ENSG00000182257, ENSG00000186301, ENSG00000188002, ENSG00000188223, ENSG00000188280, ENSG00000196096, ENSG00000196295, ENSG00000196605, ENSG00000196741, ENSG00000196951, ENSG00000197912, ENSG00000198106, ENSG00000198948, ENSG00000200084, ENSG00000203441, ENSG00000204055, ENSG00000204709, ENSG00000204860,
ENSG00000205534, ENSG00000205794, ENSG00000206120, ENSG00000206828, ENSG00000212127, ENSG00000213160, ENSG00000213297, ENSG00000213888, ENSG00000213904, ENSG00000214347, ENSG00000214439, ENSG00000214646, ENSG00000214796, ENSG00000215067, ENSG00000215154, ENSG00000215790, ENSG00000215838, ENSG00000217801, ENSG00000219993, ENSG00000223398, ENSG00000223635, ENSG00000223745, ENSG00000223791, ENSG00000223813, ENSG00000224032,
ENSG00000224043, ENSG00000224311, ENSG00000224505, ENSG00000224616, ENSG00000224786, ENSG00000225422, ENSG00000225760, ENSG00000225975, ENSG00000226200, ENSG00000226239, ENSG00000226419, ENSG00000226856, ENSG00000226864, ENSG00000226944, ENSG00000227398, ENSG00000227540, ENSG00000227543, ENSG00000227775, ENSG00000228015, ENSG00000228144, ENSG00000228175, ENSG00000228201, ENSG00000228265, ENSG00000228288, ENSG00000228293,
ENSG00000228327, ENSG00000228350, ENSG00000228393, ENSG00000228620, ENSG00000228624, ENSG00000228782, ENSG00000228839, ENSG00000228956, ENSG00000229291, ENSG00000229388, ENSG00000229582, ENSG00000229666, ENSG00000230021, ENSG00000230091, ENSG00000230101, ENSG00000230216, ENSG00000230337, ENSG00000230400, ENSG00000230641, ENSG00000231154, ENSG00000231162, ENSG00000231304, ENSG00000231770, ENSG00000232098, ENSG00000232298,
ENSG00000233203, ENSG00000233396, ENSG00000234350, ENSG00000235151, ENSG00000235189, ENSG00000235214, ENSG00000235280, ENSG00000235354, ENSG00000235790, ENSG00000235924, ENSG00000235944, ENSG00000236269, ENSG00000236617, ENSG00000236677, ENSG00000237301, ENSG00000237945, ENSG00000237980, ENSG00000238287, ENSG00000239523, ENSG00000239944, ENSG00000239969, ENSG00000240790, ENSG00000241990, ENSG00000242073, ENSG00000243024,
ENSG00000243766, ENSG00000243993, ENSG00000244036, ENSG00000244513, ENSG00000244573, ENSG00000244627, ENSG00000244879, ENSG00000245330, ENSG00000245694, ENSG00000245958, ENSG00000246250, ENSG00000248121, ENSG00000248278, ENSG00000249085, ENSG00000249112, ENSG00000249333, ENSG00000249421, ENSG00000249494, ENSG00000249572, ENSG00000249740, ENSG00000249967, ENSG00000250222, ENSG00000250299, ENSG00000250519, ENSG00000251015,
ENSG00000251131, ENSG00000251445, ENSG00000251508, ENSG00000252211, ENSG00000253477, ENSG00000253603, ENSG00000253669, ENSG00000253695, ENSG00000254333, ENSG00000254427, ENSG00000254483, ENSG00000254553, ENSG00000254678, ENSG00000254692, ENSG00000254732, ENSG00000254762, ENSG00000254929, ENSG00000255045, ENSG00000255073, ENSG00000255104, ENSG00000255121, ENSG00000255139, ENSG00000255145, ENSG00000255198, ENSG00000255234,
ENSG00000255236, ENSG00000255254, ENSG00000255292, ENSG00000255339, ENSG00000255439, ENSG00000255508, ENSG00000255513, ENSG00000255568, ENSG00000255835, ENSG00000255966, ENSG00000255992, ENSG00000256028, ENSG00000256100, ENSG00000256377, ENSG00000256407, ENSG00000256566, ENSG00000256646, ENSG00000256825, ENSG00000256861, ENSG00000257052, ENSG00000257155, ENSG00000257379, ENSG00000257433, ENSG00000257718, ENSG00000257800,
ENSG00000257921, ENSG00000258017, ENSG00000258048, ENSG00000258072, ENSG00000258285, ENSG00000258311, ENSG00000258325, ENSG00000258457, ENSG00000258592, ENSG00000258674, ENSG00000258691, ENSG00000258748, ENSG00000258790, ENSG00000258924, ENSG00000258957, ENSG00000258982, ENSG00000259053, ENSG00000259132, ENSG00000259349, ENSG00000259404, ENSG00000259467, ENSG00000259498, ENSG00000259522, ENSG00000259595, ENSG00000259700,
ENSG00000259784, ENSG00000259827, ENSG00000259843, ENSG00000259943, ENSG00000260000, ENSG00000260101, ENSG00000260170, ENSG00000260213, ENSG00000260219, ENSG00000260233, ENSG00000260285, ENSG00000260342, ENSG00000260352, ENSG00000260430, ENSG00000260469, ENSG00000260537, ENSG00000260572, ENSG00000260729, ENSG00000260735, ENSG00000260778, ENSG00000260806, ENSG00000260874, ENSG00000260927, ENSG00000261029, ENSG00000261067,
ENSG00000261147, ENSG00000261202, ENSG00000261348, ENSG00000261423, ENSG00000261459, ENSG00000261485, ENSG00000261487, ENSG00000261717, ENSG00000261832, ENSG00000262099, ENSG00000262304, ENSG00000262587, ENSG00000262660, ENSG00000262879, ENSG00000263020, ENSG00000263293, ENSG00000263809, ENSG00000263884, ENSG00000263917, ENSG00000263963, ENSG00000264066, ENSG00000264070, ENSG00000264187, ENSG00000264289, ENSG00000264538,
ENSG00000264589, ENSG00000265257, ENSG00000265342, ENSG00000265818, ENSG00000265916, ENSG00000266013, ENSG00000266473, ENSG00000266904, ENSG00000266913, ENSG00000266933, ENSG00000267001, ENSG00000267002, ENSG00000267022, ENSG00000267059, ENSG00000267120, ENSG00000267140, ENSG00000267144, ENSG00000267173, ENSG00000267188, ENSG00000267191, ENSG00000267261, ENSG00000267282, ENSG00000267340, ENSG00000267348, ENSG00000267360
